Organism: Homo sapiens
Source: Enrichr library Rummagene kinases
Set type: gene sets mined from supplementary tables of open-access papers
Resource: https://rummagene.com/

Genes (34):
- VCP (valosin containing protein)
- EIF4H (eukaryotic translation initiation factor 4H)
- USP5 (ubiquitin specific peptidase 5)
- P4HB (prolyl 4-hydroxylase subunit beta)
- WWP2 (WW domain containing E3 ubiquitin protein ligase 2)
- PADI2 (peptidyl arginine deiminase 2)
- PLA2G4C (phospholipase A2 group IVC)
- GPAA1 (glycosylphosphatidylinositol anchor attachment 1)
- SNRPA (small nuclear ribonucleoprotein polypeptide A)
- MAPT (microtubule associated protein tau)
- TEAD4 (TEA domain transcription factor 4)
- UBA1 (ubiquitin like modifier activating enzyme 1)
- KCNN3 (potassium calcium-activated channel subfamily N member 3)
- HNRNPAB (heterogeneous nuclear ribonucleoprotein A/B)
- PRPF6 (pre-mRNA processing factor 6)
- ATP6V0D1 (ATPase H+ transporting V0 subunit d1)
- MADD (MAP kinase activating death domain)
- MAP4 (microtubule associated protein 4)
- VARS1 (valyl-tRNA synthetase 1)
- CNPPD1 (cyclin Pas1/PHO80 domain containing 1)
- ABCF2-H2BK1 (ABCF2-H2BK1 readthrough)
- EIF2B4 (eukaryotic translation initiation factor 2B subunit delta)
- MGRN1 (mahogunin ring finger 1)
- DDB1 (damage specific DNA binding protein 1)
- ADRM1 (ADRM1 26S proteasome ubiquitin receptor)
- PSMD2 (proteasome 26S subunit ubiquitin receptor, non-ATPase 2)
- SNX17 (sorting nexin 17)
- TBC1D22A (TBC1 domain family member 22A)
- ABCF2 (ATP binding cassette subfamily F member 2)
- CKAP5 (cytoskeleton associated protein 5)
- SMARCA4 (SWI/SNF related BAF chromatin remodeling complex subunit ATPase 4)
- PSMC4 (proteasome 26S subunit, ATPase 4)
- BABAM2 (BRISC and BRCA1 A complex member 2)
- RANGAP1 (Ran GTPase activating protein 1)

Gene list: PMC8200445-JCSM-12-629-s002.xlsx-RET Vs disuse-Up Disuse Only Modules RET
Study: PMC8200445
